immunodeficiency 101 (varicella zoster virus-specific)
Homo sapiens, GenCC gene-disease validity submissions

Identifier: MONDO:0030813

Genes (1):
- POLR3F (RNA polymerase III subunit F): limited (unknown, Labcorp Genetics (formerly Invitae)) PMID:30211253; limited (autosomal dominant, PanelApp Australia) PMID:30211253
